supravalvular aortic stenosis
Danio rerio, Alliance of Genome Resources disease annotations

An aortic valve stenosis that is characterized by a narrowing of the section of the aorta just above the valve that connects the aorta to the heart.

Identifier: DOID:1929
Synonyms: aortic supravalvular stenoses; supravalvar aortic stenosis; supra-valvular aortic stenosis; SVAS
Parent terms: is a aortic valve stenosis
Child terms with annotated genes: Williams-Beuren syndrome (25)
Evidence codes: IEA electronic annotation

Associated genes (3):
- casq2 (calsequestrin 2): marker via orthology, IEA based on Casq2 (Rno)
- elna (elastin a): implicated via orthology, IEA based on ELN (Hsa), Eln (Mmu)
- elnb (elastin b): implicated via orthology, IEA based on ELN (Hsa), Eln (Mmu)

Further genes annotated to more specific terms (23):
- baz1b (bromodomain adjacent to zinc finger domain, 1B)
- bud23 (BUD23 rRNA methyltransferase and ribosome maturation factor)
- clip2 (CAP-GLY domain containing linker protein 2)
- dlg4b (discs large MAGUK scaffold protein 4b)
- dnajc30b (DnaJ heat shock protein family (Hsp40) member C30b)
- eif4h (eukaryotic translation initiation factor 4h)
- fkbp6 (FKBP prolyl isomerase 6)
- fzd3a (frizzled class receptor 3a)
- fzd3b (frizzled class receptor 3b)
- fzd9a (frizzled class receptor 9a)
- fzd9b (frizzled class receptor 9b)
- gtf2ird1 (GTF2I repeat domain containing 1)
- limk1a (LIM domain kinase 1a)
- limk1b (LIM domain kinase 1b)
- limk2 (LIM domain kinase 2)
- loxa (lysyl oxidase a)
- ncf1 (neutrophil cytosolic factor 1)
- nop2 (NOP2 nucleolar protein homolog (yeast))
- nsun5 (NOP2/Sun RNA methyltransferase 5)
- rcc1l (RCC1 like)
- rfc2 (replication factor C (activator 1) 2)
- rfc5 (replication factor C (activator 1) 5)
- src (SRC proto-oncogene, non-receptor tyrosine kinase)
